Organism: Pseudomonas aeruginosa PAO1
Source: Gene Ontology annotations
Aspect: biological process
Evidence codes: IBA biological aspect of ancestor; IEA electronic annotation

Genes annotated directly (9):
- parE (DNA topoisomerase IV subunit B): involved in, IEA
- spoOJ: involved in, IBA
- sss (site-specific tyrosine recombinase XerC): involved in, IEA; IBA
- topA (DNA topoisomerase I): involved in, IBA
- PA0728 (bacteriophage integrase): involved in, IBA
- parC (DNA topoisomerase IV subunit A): involved in, IBA; IEA
- PA3198 (hypothetical protein): involved in, IEA
- PA1527 (hypothetical protein): involved in, IEA
- xerD (site-specific tyrosine recombinase XerD): involved in, IBA; IEA

Further genes annotated to more specific terms (1):
PA3197

GO term: chromosome segregation
The process in which genetic material, in the form of chromosomes, is organized into specific structures and then physically separated and apportioned to two or more sets. In eukaryotes, chromosome segregation begins with the condensation of chromosomes, includes chromosome separation, and ends when chromosomes have completed movement to the spindle poles.
Identifier: GO:0007059
Synonyms: chromosome division
Parent terms: is a cell cycle process
Child terms with annotated genes: chromosome separation (1)
